PD006935
Homo sapiens, Probes & Drugs

Targets (6):
- MMP8 (matrix metallopeptidase 8): biochemical pActivity 8.19
- MMP2 (matrix metallopeptidase 2): biochemical pActivity 9.0
- MMP13 (matrix metallopeptidase 13): biochemical pActivity 8.59
- MMP3 (matrix metallopeptidase 3): biochemical pActivity 8.51
- MMP9 (matrix metallopeptidase 9): biochemical pActivity 8.17
- MMP1 (matrix metallopeptidase 1): biochemical pActivity 7.65
